Organism: Homo sapiens
Source: Enrichr library Rare Diseases AutoRIF ARCHS4 Predictions
Set type: genes associated with a disease
Resource: https://amp.pharm.mssm.edu/geneshot/

Genes (200):
ABCC1, ABCD1, ACIN1, AKT1, AMDHD2, ANAPC2, ANKRD52, AP1B1, AP3D1, AP5B1, APH1A, ARAP1, ARFGAP1, ARHGEF10L, ARHGEF11, ARHGEF2, ATRN, ATXN2L, ATXN7L3, BAG6, BCL3, BLTP2, C1QC, CABIN1, CARM1,
CCAR2, CCDC71, CEBPB, CHMP4B, CHPF2, CIC, CLASRP, CLCN7, CLPTM1, CLUH, CMTR1, CNOT3, CSNK1G2, CTSD, CTSZ, DCAF15, DENND4B, DHX38, DNM2, DOT1L, EHBP1L1, EHD1, EIF4G1, ELF4, ELL,
EMILIN2, EML3, ERF, FBRS, FBXL19, FCGRT, FLII, FURIN, GAA, GAK, GANAB, GATAD2A, GCN1, GNAI2, GNB2, GRAMD1A, GRAMD4, GRINA, GRN, HELZ2, HIRA, HNRNPL, HNRNPUL1, HTT, ICAM1,
IGF2R, INF2, INPPL1, INTS1, ISY1-RAB43, KDM5C, KHNYN, KHSRP, KLF16, KMT2B, LAMP1, LENG8, LONP1, MAFG, MAN2B1, MAN2C1, MAP3K11, MAPKAPK2, MGAT1, MGAT4B, MINK1, MOGS, MYO9B, NACC1, NAGLU,
NCOR2, NEURL4, NFKB2, NINJ1, NOP9, NPLOC4, NUCB1, OGFR, PACSIN2, PBX2, PCNX3, PFKFB3, PHRF1, PIEZO1, PIM3, PLEKHM2, PLEKHO2, PLXNB2, PNPLA6, POM121, PPP1R12C, PPP1R9B, PPP6R1, PPP6R2, PRKCSH,
PRPF8, PRRC2A, PSAP, PTPN23, RAB35, RAB5C, RAPGEF1, RELB, REXO1, RP11-958N24.1, RPTOR, RUSF1, RXRA, SART1, SBF1, SBNO2, SCAF1, SDF4, SEC16A, SEC61A1, SEPTIN9, SIRPA, SLC12A4, SLC15A3, SLC38A10,
SLC39A7, SLC4A2, SMG5, SNRNP70, SPHK1, SRC, SRCAP, SRRM2, STK40, STRN4, SUPT6H, SYMPK, SZRD1, TAOK2, TBC1D2B, TBC1D9B, TCIRG1, TFE3, TGFB1, TGOLN2, TICAM1, TLN1, TMEM127, TMEM259, TMEM63B,
TNIP1, TOM1, TPCN1, TRAPPC10, TRIM25, TRRAP, TTYH3, TYK2, U2AF2, UBR4, UNC93B1, UPF1, USF2, USP19, VASP, WDR81, XAB2, ZC3H12A, ZC3H7B, ZDHHC5, ZNF316, ZNF592, ZNF710, ZNF865, ZSWIM8

Gene list: C syndrome
